# AADN04008593.1

Organism: Gallus gallus
Source: miEAA, miRBase Chromosomes mature

microRNAs (2):
- gga-miR-12289-5p
- gga-miR-12289-3p
